Relations of Homo sapiens SP9 in curated interaction databases, through Pathway Commons

SP9 interacts with SP7 (IntAct/BioGRID) [PMID 35140242].